# response to exogenous dsRNA

Organism: Sus scrofa
Source: Gene Ontology annotations
Aspect: biological process
Evidence codes: IBA biological aspect of ancestor; IEA electronic annotation; ISS sequence or structural similarity

Any process that results in a change in state or activity of a cell or an organism (in terms of movement, secretion, enzyme production, gene expression, etc.) as a result of an exogenous double-stranded RNA stimulus.

Genes annotated directly (4):
- TICAM1 (TIR domain containing adaptor molecule 1): involved in, IEA
- RIGI (RNA sensor RIG-I): involved in, IEA | acts upstream of or within, ISS
- NFKBIA (NFKB inhibitor alpha): involved in, ISS
- TLR3 (toll like receptor 3): involved in, IEA

Genes annotated directly: involved in, IBA (18):
- A0A4X1W6J7
- A0A5G2QHB7
- A0A8W4F7R3
- IFN-ALPHA-1 (interferon-alpha-1)
- IFN-ALPHA-10 (interferon-alpha-10)
- IFN-ALPHA-15 (interferon-alpha-15)
- IFN-ALPHA-8 (interferon-alpha-8)
- IFN-DELTA-2 (interferon-delta-2)
- IFN-DELTA-6 (interferon-delta-6)
- IFN-OMEGA-2 (interferon-omega-2)
- IFN-OMEGA-5 (interferon omega 7)
- IFN-OMEGA-7 (interferon omega 7)
- IFNB1 (interferon beta 1)
- IFNE (interferon epsilon)
- LOC100155760 (interferon omega 1)
- LOC100156936 (interferon alpha-11)
- LOC100737904 (interferon alpha-1-like)
- P49879

Further genes annotated to more specific terms (9):
CGAS, DHX9, IFIH1, MAVS, MUL1, OAS1, STING1, ZC3HAV1, ZCCHC3

Identifier: GO:0043330
Synonyms: response to exogenous double-stranded RNA
Parent terms: is a response to dsRNA
Child terms with annotated genes: cellular response to exogenous dsRNA (10)
